# distal upper limb amyotrophy

Organism: Homo sapiens
Source: Harmonizome dataset HPO Gene-Disease Associations
Set type: phenotype
Association: gene-phenotype associations by mapping disease genes to disease phenotypes
Measurement: association by data aggregation

Muscular atrophy of distal arm muscles. (Human Phenotype Ontology, HP_0007149)

Genes (11):
- ALS2 (alsin Rho guanine nucleotide exchange factor ALS2)
- BSCL2 (BSCL2 lipid droplet biogenesis associated, seipin)
- DCTN1 (dynactin subunit 1)
- FLNC (filamin C)
- GARS1 (glycyl-tRNA synthetase 1)
- INF2 (inverted formin 2)
- PLOD3 (procollagen-lysine,2-oxoglutarate 5-dioxygenase 3)
- SLC39A13 (solute carrier family 39 member 13)
- SLC52A3 (solute carrier family 52 member 3)
- SPG11 (SPG11 vesicle trafficking associated, spatacsin)
- TRPV4 (transient receptor potential cation channel subfamily V member 4)

Link: http://compbio.charite.de/hpoweb/showterm?id=HP:0007149
